Organism: Homo sapiens
Source: GeneSigDB
Tissue: Leukemia
Study organism: Human
Platform: Custom cDNA Array
Source paper: PMID 12041670, Table21

Genes (12):
- KLF9 (KLF transcription factor 9)
- NR2F1 (nuclear receptor subfamily 2 group F member 1)
- SNN (stannin)
- CD14 (CD14 molecule)
- HADHA (hydroxyacyl-CoA dehydrogenase trifunctional multienzyme complex subunit alpha)
- ITGB1 (integrin subunit beta 1)
- GPX1 (glutathione peroxidase 1)
- FAU (FAU ubiquitin like and ribosomal protein S30 fusion)
- RELA (RELA proto-oncogene, NF-kB subunit)
- ECHS1 (enoyl-CoA hydratase, short chain 1)
- EIF3I (eukaryotic translation initiation factor 3 subunit I)
- FOS (Fos proto-oncogene, AP-1 transcription factor subunit)

Signature: Leukemia_Li02_14genes
Table 2. Partially Down-Regulated Genes in Patients with CML *Shown is a subset of genes with reduced expression in samples from patients with CML relative to a normal control. Provided are accession numbers 
gene products  and the average ratio of expression levels in CML.
